STAT1 (signal transducer and activator of transcription 1)
Homo sapiens, ChEA3 tissue library, hematopoietic

Content: genes co-expressed with the factor in samples of this tissue

Co-expressed genes (300):
TAP1, MX1, CFB, CD274, GBP1, IDO1, CCR7, ISG15, MSC, IL4I1, CCL2, SERPINB7, TRAF1, HAPLN3, MMP12, MMP7, ANXA6, HLA-H, XXBAC-BPG246D15.9, SQSTM1, CXCL13, COXFA4L3, LAP3, CCL19, SYNGR2,
ADAMDEC1, IFIT3, TXN, UBD, CTSH, WARS1, CYP1B1, IFI30, CCL7, OAS3, LAMP3, TMSB4X, ACP5, ANXA2, LAD1, CRLF2, OAZ1, HLA-C, CD83, VMO1, CCL22, OAS2, EBI3, IFI6, LSP1,
HLA-A, CXCL5, CD1E, SLAMF8, CCL8, RAMP1, EPSTI1, CBR3, TMSB10, CD86, PLA2G7, HLA-DRB1, HLA-DQB1, ABHD12, TRADD, IRF7, INSM1, TMSB4XP4, GBP5, HLA-DRB7, SLC7A11, ANXA5, CAVIN3, CD80, LY6E,
ETV3L, CLPTM1, AF165138.7, PEA15, ITM2B, CTSB, IRF1, DHX58, S100A11, RASSF4, AC013264.1, CYP27A1, LGALS3, GSN, SAMD9L, FBXW5, OASL, HELZ2, CXCL1, CREG1, HCK, CYRIA, HTATIP2, LORICRIN, LILRA3,
HLA-DQA2, SH3KBP1, PRELID1, ZBED2, HLA-W, ADPRH, SLC26A9, HLA-DPA1, FTH1, HLA-B, TYROBP, CLIC4, BIRC3, SEC61A1, KCNMA1, HLA-DRB8, PTPN1, GPR68, GCGR, TMEM176A, PDIA3, GAS6, NAPSB, CHTF8, CXCL16,
NOTCH2, TMEM176B, ACTR3, ARPC1B, TIMP1, HEXB, WDR1, FABP5P7, SLC39A1, RNH1, AL513122.2, PILRA, CDKN1A, SLC3A2, FAP, GNG12, POR, PKM, FCGR2B, ZBTB32, CSTB, RAB31, SQOR, TMEM47, RCN3,
HOXC10, MXRA8, KDELR2, HLA-DRB3, CXCL10, TGFBI, TYMP, SCO2, IFNWP19, FSTL1, FPR3, PSAP, LPAR1, B2M, MMP14, DASS-397D15.4, PSME2, HLA-DOB, MYOF, LOX, AMDHD2, SPOCK1, CTSL, COPZ2, VEGFC,
ADORA2A, SLC1A1, GBP2, MEDAG, MGAT1, IFIT1, INHBA, SLAMF7, PDGFRB, THBS2, HTRA1, PLAU, MYL6, MVP, GFPT2, B3GNT9, IFI44L, SPARC, PRKAR1A, KRT19P2, FGL2, CMPK2, LACC1, CD63, SZRD1,
PTX3, EFEMP2, IGFBP6, ISLR, LDHA, ADAM19, LOXL1, ARMCX2, CCL24, RSAD2, NDST1, EDIL3, CXCL11, PGD, EVA1A, ADM, HLA-U, ALDH2, ACTB, ARPC5, MGAT2, GPR183, NINJ1, SPHK1, RP1-130H16.18,
TSSC4, VCP, OLFML3, TNFRSF18, PFN1, FBN1, HLA-DRB4, PPP1R3C, HLA-G, TNFRSF12A, RNF213, IL1B, SP140, TMEM115, IGFBP3, ACP2, OAS1, TSPAN4, SAMSN1, SURF4, RP11-432M8.8, MMP19, FN1, INSIG1, MMP2,
SULF1, SMTNL2, CHPF, HLA-E, CMKLR1, KRT34, LTBP2, MRGPRF, RP11-480G7.2, CALD1, TMED9, LIPA, CFL1, CORO1B, LAMC1, PARP10, ENG, CCN1, STC2, TAP2, IFIT2, IFI44, GIMAP1-GIMAP5, JOSD2, NT5E,
PLEKHN1, TXNRD1, SNX7, ITGB1, ATP6AP1, CLEC10A, RFTN1, NUB1, TPM4, NRG1, RGMB, SCYL1, COL1A2, EBF4, AMOTL2, RAB10, MRC2, FKBP10, TSHZ3, CHSY3, HDLBP, SSU72L1, FAM20C, CYTIP, EPAS1
